# PMC3669416-pone.0064838.s001.xls-mHTT-HOXB3 HOXB3

Organism: Homo sapiens
Source: Enrichr library Rummagene transcription factors
Set type: gene sets mined from supplementary tables of open-access papers
Resource: https://rummagene.com/

Genes (378):
TRIM27, EEF1A1P5, CCNA2, SRC, CBX5, ITCH, SIRT1, RHOA, MED17, EGR1, ASF1A, DHX9, UBE2L5, RBPJ, GSK3B, STAT1, MAPK8, RRN3, ESR1, PSMC2, SKP2, NLK, PDLIM7, CREB1, PPP2R2A,
SMC3, POT1, TBL1X, RUVBL1, NOTCH1, THRA, GTF2A1, AURKA, CDK1, EHMT2, MECOM, HSPA9, TAF7, SUPT7L, PEA15, EZH2, RGS20, RBBP5, FASLG, RPS6, EEF1A1, GTF2H1, ANXA1, SOX2, ETS1,
ORC4, E2F1, DST, PPP1CA, HERC2, SETSIP, ATG7, CLU, LRIF1, MDM2, RARA, CCNH, NCOR1, TAF1, SMARCA4, LIMK1, MEIS2, H2AX, PLCG1, NBN, BARD1, CHAF1A, STK11, TRAF6, NFKBIA,
RRN3P2, NUDT21, ATF2, BRD4, NR3C1, CASP3, HDAC1, TP53, SYK, CDC73, SNIP1, TBL1Y, MSH2, TCEA1, CBL, CSNK2A3, RPS14, POU2F1, PACSIN1, EIF3F, ELF3, SMARCC1, BANF1, PRKCD, SNW1,
TP53BP2, USP22, HLA-DRB4, SMARCB1, YWHAZ, NCOA3, NONO, MAPK1, ANXA7, GTF2F1, KPNA4, FOXO4, TUBG1, NCOA2, IKBKG, HMGB1, RYBP, NFYA, SMARCA5, FADD, TRAF1, PSMA3, RYK, SYVN1, CASP8,
RIPK1, TLE1, BAK1, TRIM28, RGS2, PIAS4, DDX17, TAF1A, AURKB, MSX2, TBP, SNCAIP, TOP2B, PCNA, SERPINI2, RAN, CCNA1, SH3GL1, TAF6, LRPPRC, PSMD12, ITGB3BP, CDK4, EIF3E, POLR2A,
SLX1A, PPP4C, MAD2L1BP, UBQLN1, GRIP1, PSMD10, SRRM2, ARHGDIA, EP300, VHL, DPPA4, GATA4, RAF1, PIN1, IRF1, ATR, SMAD3, WDR5, BRCA1, ACTC1, YWHAE, MNAT1, MORF4L2, SMAD1, CUX1,
HNF4A, CREBBP, HSP90AA4P, SUMO1, EBNA1BP2, CCDC14, ZMYM2, MICALL1, MAPK3, SIN3A, NFE2L2, THRB, PARP1, HDAC5, TAF5, TADA2A, SDHC, CDKN2A, ING1, SPTBN1, MAP3K14, NR2E3, UBC, PSMD11, SETDB1,
TGIF1, HDAC4, SMN2, SUV39H1, H1-2, MATR3, HDAC2, UBE2L3, PRKCA, MYH9, DNMT1, HAP1, MDC1, TBPL1, TAF4, TAF6L, CDK9, SUMO2, CDKN1A, SMARCAD1, CDH1, TNNT1, SET, CLIP1, RBM39,
CDC42, TAF1C, EIF3B, NOL3, RBBP4, IKZF4, GTF2A2, GSTP1, EZR, RICTOR, CDK8, TAF13, YWHAQ, PPARG, SMAD2, AKAP5, TUBA1A, TAF1D, GTF2E1, NPM1, OGT, HSPA4, MEN1, DDX49, TRAF2,
IKZF3, CDC6, CRMP1, RAI1, RPS6KA5, SMARCA2, SAP130, ZCCHC10, TRRAP, STAT6, MLLT3, FBXW7, SUDS3, DGCR8, CDC37, NCOA1, TAF10, SAT1, ZMYND11, TAF1L, RAD51, HLA-DRB3, CFAP263, VDR, NFKB1,
STX8, ETHE1, SUMO3, WASL, H2AC20, CALM1, HMGA1, PKM, MGMT, DDX5, RELA, RAG1, SP1, MAGED1, KAT5, SFN, HGS, ZBTB2, UNC119, ZMIZ2, GTF2I, MBD3L1, PRPF40A, PRMT5, IMMT,
GADD45A, HLA-DRB5, STAT3, VIM, ZBTB9, YY1, EIF2AK2, GSTM4, BCL3, SRRM1, GTF2B, MAFK, UBE3A, PFDN1, HCFC1, PRKCI, FOXO1, MECP2, HMOX2, AGT, CDC27, FAS, IKZF2, MAF, TFAP2A,
CHD3, HDGF, STAG1, MED1, STX5, FOSL1, PGR, CUL9, XRCC6, GATA1, AHR, ARNT2, WT1, HSP90AA1, ASPM, SMN1, NTRK1, BTRC, AR, MDM4, DNAJA1, CBLC, BMAL1, CCND1, MBD2,
AATF, RRM2B, KDM1A, NCOA6, NFKBIE, SMC1A, CTNNB1, SLX1B, PABPC4, RPS6KB1, USP7, NUCLEOLIN, PRMT1, GAPDH, CSNK2A1, BIRC2, HLA-DRB1, TERT, AKT1, XPC, XRCC5, MTOR, HUWE1, UBE2I, CD4,
S100B, CDK7, APP

Study: PMC3669416
